molybdopterin molybdotransferase activity
Caenorhabditis elegans, Gene Ontology annotations

Catalysis of the reaction adenylyl-molybdopterin + molybdate = molybdenum cofactor + AMP.

Identifier: GO:0061599
Parent terms: is a transferase activity
Aspect: molecular function
Evidence codes: IBA biological aspect of ancestor; IEA electronic annotation

Genes annotated directly (3):
- lin-46 (MoeA N-terminal and linker domain-containing protein): enables, IBA; IEA
- moc-1 (MoaB/Mog domain-containing protein): enables, IBA; IEA
- moc-2 (molybdopterin molybdotransferase): enables, IEA
